Gene list: protein c-terminus binding
Species: Homo sapiens
Database: Harmonizome dataset GO Molecular Function Annotations 2015
Description: Interacting selectively and non-covalently with a protein C-terminus, the end of any peptide chain at which the 1-carboxy function of a constituent amino acid is not attached in peptide linkage to another amino-acid residue. (Gene Ontology, GO_0008022)
Link: http://amigo.geneontology.org/amigo/term/GO:0008022
Set type: molecular function

Genes (160):
ABL1, AFDN, AP2A1, ARL6IP5, ATF4, ATP2A2, ATXN1, ATXN2, AXIN1, BAIAP2, BAIAP3, BCAM, BCL10, BLOC1S2, CACNA1B, CALCOCO1, CAV3, CDC20, CDK7, CENPF, CEP120, CEP135, CEP250, CIITA, CITED1,
CLIC6, CNGA3, COIL, CORO1A, CSK, CTBP1, CTNNB1, DAB2, DBNL, DLG1, DLG3, DLG4, DNM1, DST, DYNLL1, ECM1, EFHC1, EML2, ERBB2, ERCC1, ERCC2, ERCC3, ERCC4, ERCC6, FBLN5,
FIGN, FOXN3, GOPC, GRIP1, HESX1, HIC2, HOMER3, HPCAL4, HRAS, HSPB7, HSPG2, IFT46, IFT52, ITGB3BP, JAK2, KCNIP3, KCNJ11, KCNK3, KPNA3, LCK, LIG4, MAGI1, MAP2K7, MAPRE1, MCHR1,
MDC1, MED12, MID1IP1, MIF4GD, MKI67, MPDZ, MRE11, MSH2, MYO1C, NCF2, NEFL, NEIL1, NHERF2, NHERF4, NIPBL, NPAT, NUCLEOLIN, OPTN, PABPC1, PCGF1, PEX1, PEX12, PEX16, PEX26, PEX6,
PFKM, PIAS3, PICK1, PLEKHB1, PPM1A, PPP2CA, PPP2CB, PRDX3, PRKAA1, PROP1, PRRC2C, PXK, RAB3A, RABAC1, RAD51, RBFOX1, SAE1, SASH1, SCLT1, SDC1, SDCBP, SDCBP2, SHANK1, SHANK3, SIAH1,
SIPA1, SIRT1, SLC4A1, SNF8, SNTG1, SNX17, SP1, SRC, SREBF2, SYNJ2BP, SYT1, TAF13, TAX1BP3, TBL1X, TCF4, TERF2, TJP1, TJP2, TOP2A, TOP2B, TOPBP1, TRIM3, UBE2I, USP7, VIM,
VPS36, VPS4A, VPS4B, VTA1, XRCC4, XRCC5, XRCC6, YEATS4, YWHAB, ZBTB16
